Set: endoderm formation
Species: Homo sapiens
Database: Harmonizome dataset GO Biological Process Annotations 2015
Description: The formation of the endoderm during gastrulation. (Gene Ontology, GO_0001706)
Link: http://amigo.geneontology.org/amigo/term/GO:0001706
Set type: biological process

Genes (14):
- TBX20 (T-box transcription factor 20)
- GATA4 (GATA binding protein 4)
- NOG (noggin)
- DUSP1 (dual specificity phosphatase 1)
- SMAD2 (SMAD family member 2)
- DUSP5 (dual specificity phosphatase 5)
- DUSP2 (dual specificity phosphatase 2)
- DKK1 (dickkopf Wnt signaling pathway inhibitor 1)
- EOMES (eomesodermin)
- SOX7 (SRY-box transcription factor 7)
- SOX17 (SRY-box transcription factor 17)
- LHX1 (LIM homeobox 1)
- DUSP4 (dual specificity phosphatase 4)
- TNRC6C (trinucleotide repeat containing adaptor 6C)
